# CKB

Organism: Homo sapiens
Source: miEAA, NPInter precursor

microRNAs (2):
- hsa-mir-320a
- hsa-mir-1260b
